# Osteogenesis imperfecta

Organism: Homo sapiens
Source: Enrichr library Jensen DISEASES
Set type: genes associated with a disease
Resource: http://diseases.jensenlab.org/

Genes (20):
- IFITM5 (interferon induced transmembrane protein 5)
- SERPINH1 (serpin family H member 1)
- CREB3L1 (cAMP responsive element binding protein 3 like 1)
- SEC24D (SEC24 homolog D, COPII component)
- TMEM38B (transmembrane protein 38B)
- SPARC (secreted protein acidic and cysteine rich)
- FKBP10 (FKBP prolyl isomerase 10)
- SERPINF1 (serpin family F member 1)
- P3H1 (prolyl 3-hydroxylase 1)
- ANO5 (anoctamin 5)
- P4HB (prolyl 4-hydroxylase subunit beta)
- LRP5 (LDL receptor related protein 5)
- COL1A1 (collagen type I alpha 1 chain)
- WNT1 (Wnt family member 1)
- SPG7 (SPG7 matrix AAA peptidase subunit, paraplegin)
- CRTAP (cartilage associated protein)
- COL1A2 (collagen type I alpha 2 chain)
- PLOD2 (procollagen-lysine,2-oxoglutarate 5-dioxygenase 2)
- PPIB (peptidylprolyl isomerase B)
- SP7 (Sp7 transcription factor)
